Organism: Rattus norvegicus
Source: Rat Genome Database disease ontology annotations
Evidence codes: ISO sequence orthology

Genes annotated directly (1):
- Tmem147 (transmembrane protein 147): ISO from OMIM; ISO from ClinVar PMID:25741868

Disease: Neurodevelopmental Disorder with Facial Dysmorphism, Absent Language, and Pseudo-Pelger-Huet Anomaly
An autosomal recessive disorder characterized by global developmental delay with severely impaired intellectual development. Caused by homozygous or compound heterozygous mutation in the TMEM147 gene on chromosome 19q32.
Identifier: DOID:9007224
Synonyms: NEDFLPH; TMEM147-RELATED CONDITION
Parent terms: is a Facies; is a Neurodevelopmental Disorders; is a Language Development Disorders; is a leukocyte disease
